Organism: Rattus norvegicus
Source: Alliance of Genome Resources disease annotations
Evidence codes: IEA electronic annotation

Associated genes (1):
- Chst6 (carbohydrate sulfotransferase 6): implicated via orthology, IEA based on Chst5 (Mmu)

Further genes annotated to more specific terms (3):
- Prdm13 (PR/SET domain 13)
- Clec3b (C-type lectin domain family 3, member B)
- Prom1 (prominin 1)

Disease: retinal macular dystrophy
A macular degeneration characterized by non-progression or slow progression and drusen-like deposits in varying degrees.
Identifier: DOID:0070438
Synonyms: MCDR
Parent terms: is a autosomal dominant disease; is a macular degeneration
Child terms with annotated genes: North Carolina macular dystrophy (1); retinal macular dystrophy 4 (1); retinal macular dystrophy 2 (1)
